# modification-dependent macromolecule catabolic process (GO:0043632)

Organism: Caenorhabditis elegans
Source: WormEnrichr library Coexpression Predicted GO Biological Process 2018
Set type: genes predicted for the term from their co-expression with genes already linked to it

Genes (200):
acl-8, acly-2, ari-1.4, asb-1, asfl-1, C01F1.6, C01G10.7, C17G10.1, C25G4.2, cars-1, catp-6, cct-4, cdc-48.1, cdc-48.2, cec-7, ced-3, cgh-1, chin-1, chl-1, ciao-1, cin-4, clk-2, cnnm-4, coh-4, cpar-1,
cpg-1, cpg-2, csr-1, cye-1, cyn-13, cyn-3, cyp-31A2, cyp-31A3, daf-31, daf-41, dkc-1, dna-2, dro-1, egg-4, egg-5, ego-1, elli-1, eri-3, exo-3, exos-4.2, F26F2.7, F29A7.6, F52C12.2, fbf-2, fkb-6,
gfat-1, gfat-2, gla-3, gld-1, glh-2, gpd-4, gtf-2H4, haf-2, him-3, him-6, hip-1, hmg-12, hrde-1, hsp-1, hsp-90, htp-3, iars-2, ife-1, ife-3, ife-5, ima-1, ima-2, immt-2, inpp-5K, K04C1.5,
K12D12.5, kars-1, kca-1, klp-19, lin-41, manf-1, mars-1, metl-1, mlst-8, mppb-1, mre-11, msh-2, msh-5, msh-6, mtrf-1L, mtss-1, mut-14, mut-7, nars-1, ndab-1, nduv-2, nos-1, npp-14, npp-9, nud-1,
ocrl-1, parg-1, parn-1, pas-4, pas-7, pbs-1, plk-2, polh-1, polq-1, ppw-1, prde-1, prg-1, prmt-1, puf-3, puf-5, puf-8, pygl-1, R05H5.4, rack-1, rga-3, rme-2, rnf-113, rnh-1.3, rnp-8, romo-1,
rpl-10L, rpl-11.1, rpl-13A, rpl-14, rpl-15, rpl-17, rpl-22, rpl-23A.2, rpl-24, rpl-26, rpl-29, rpl-31, rpl-34, rpl-35, rpl-36, rpl-38, rpl-6, rpl-7, rpl-7A, rpl-8, rpl-9, rplp-0, rpn-2, rps-10, rps-14,
rps-15, rps-16, rps-19, rps-20, rps-23, rps-3, rps-4, rps-5, rps-7, rps-8, rps-9, rpsa-1, rpt-6, rrf-3, rsp-5, sdha-2, sep-1, smg-8, spd-1, sqv-1, sqv-2, sqv-4, stam-1, sti-1, such-1,
sucl-2, swah-1, T04A8.7, T09F3.2, T24C4.5, tac-1, tars-1, tbcd-1, thum-1, timm-17B.2, top-3A, tpp-2, uba-2, ufd-1, umps-1, wago-4, wee-1.3, wrn-1, xpa-1, xpb-1, Y48B6A.13, Y57A10A.31, zipt-7.1, zwl-1, zyg-9
